Organism: Homo sapiens
Source: TargetScanHuman 8.0
Method: default predictions from seed matches in 3' UTRs; a lower score predicts stronger repression

Cumulative weighted context++ score -0.4 or lower (73):
- ABCG4 (ATP binding cassette subfamily G member 4)
- AC138655.1
- ANKRD34A (ankyrin repeat domain 34A)
- ATP1A3 (ATPase Na+/K+ transporting subunit alpha 3)
- ATP6V1F (ATPase H+ transporting V1 subunit F)
- BAZ2A (bromodomain adjacent to zinc finger domain 2A)
- BSN (bassoon presynaptic cytomatrix protein)
- CA10 (carbonic anhydrase 10 (inactive))
- CAPZB (capping actin protein of muscle Z-line subunit beta)
- CCND2 (cyclin D2)
- CDC42 (cell division cycle 42)
- CNTD1 (cyclin N-terminal domain containing 1)
- CTSK (cathepsin K)
- DCTN3 (dynactin subunit 3)
- DLG2 (discs large MAGUK scaffold protein 2)
- DPF2 (double PHD fingers 2)
- DYNLL2 (dynein light chain LC8-type 2)
- FAIM2 (Fas apoptotic inhibitory molecule 2)
- FAM53C (family with sequence similarity 53 member C)
- FAM76A (family with sequence similarity 76 member A)
- GPR26 (G protein-coupled receptor 26)
- GPR61 (G protein-coupled receptor 61)
- IKZF4 (IKAROS family zinc finger 4)
- KCNJ6 (potassium inwardly rectifying channel subfamily J member 6)
- KLF7 (KLF transcription factor 7)
- KLK5 (kallikrein related peptidase 5)
- MDM4 (MDM4 regulator of p53)
- PAK6 (p21 (RAC1) activated kinase 6)
- PAX2 (paired box 2)
- PBX2 (PBX homeobox 2)
- PCDH1 (protocadherin 1)
- PCDHA1 (protocadherin alpha 1)
- PCDHA10 (protocadherin alpha 10)
- PCDHA11 (protocadherin alpha 11)
- PCDHA12 (protocadherin alpha 12)
- PCDHA13 (protocadherin alpha 13)
- PCDHA2 (protocadherin alpha 2)
- PCDHA3 (protocadherin alpha 3)
- PCDHA4 (protocadherin alpha 4)
- PCDHA5 (protocadherin alpha 5)
- PCDHA6 (protocadherin alpha 6)
- PCDHA7 (protocadherin alpha 7)
- PCDHA8 (protocadherin alpha 8)
- PCDHA9 (protocadherin alpha 9)
- PCDHAC1 (protocadherin alpha subfamily C, 1)
- PCDHAC2 (protocadherin alpha subfamily C, 2)
- PHF7 (PHD finger protein 7)
- PRRT2 (proline rich transmembrane protein 2)
- RAB35 (RAB35, member RAS oncogene family)
- SDHC (succinate dehydrogenase complex subunit C)
- SEC22A (SEC22 homolog A, vesicle trafficking protein)
- SF1 (splicing factor 1)
- SIX3 (SIX homeobox 3)
- SLC16A2 (solute carrier family 16 member 2)
- SLC25A15 (solute carrier family 25 member 15)
- SLC25A53 (solute carrier family 25 member 53)
- SMG7 (SMG7 nonsense mediated mRNA decay factor)
- SOX13 (SRY-box transcription factor 13)
- SPATA2 (spermatogenesis associated 2)
- TANC2 (tetratricopeptide repeat, ankyrin repeat and coiled-coil containing 2)
- TEAD1 (TEA domain transcription factor 1)
- TIFAB (TIFA inhibitor)
- TMEM233 (transmembrane protein 233)
- TRIM44 (TRIM family member 44)
- TRIM67 (tripartite motif containing 67)
- TSN (translin)
- URM1 (ubiquitin related modifier 1)
- USH1C (USH1 protein network component harmonin)
- VAMP2 (vesicle associated membrane protein 2)
- VSTM5 (V-set and transmembrane domain containing 5)
- ZBTB16 (zinc finger and BTB domain containing 16)
- ZCCHC3 (zinc finger CCHC-type containing 3)
- ZNF226 (zinc finger protein 226)

Score from -0.4 to -0.2 (108):
- CAMK1G (calcium/calmodulin dependent protein kinase IG)
- ENAH (ENAH actin regulator)
- LIF (LIF interleukin 6 family cytokine)
- EMC10 (ER membrane protein complex subunit 10)
- RFLNA (refilin A)
- PRX (periaxin)
- DNM1 (dynamin 1)
- PSMD11 (proteasome 26S subunit, non-ATPase 11)
- EIF4B (eukaryotic translation initiation factor 4B)
- NMNAT2 (nicotinamide nucleotide adenylyltransferase 2)
- RP11-73M18.2
- PRKAR2A (protein kinase cAMP-dependent type II regulatory subunit alpha)
- FAM222A (family with sequence similarity 222 member A)
- STAC2 (SH3 and cysteine rich domain 2)
- EPHB2 (EPH receptor B2)
- RNF20 (ring finger protein 20)
- SLC38A1 (solute carrier family 38 member 1)
- GPR37L1 (G protein-coupled receptor 37 like 1)
- MYO18A (myosin XVIIIA)
- SPIN3 (spindlin family member 3)
- SMG5 (SMG5 nonsense mediated mRNA decay factor)
- TPM3 (tropomyosin 3)
- GPR75 (G protein-coupled receptor 75)
- MSI1 (musashi RNA binding protein 1)
- ELK1 (ETS transcription factor ELK1)
- TBX19 (T-box transcription factor 19)
- THRA (thyroid hormone receptor alpha)
- YWHAZ (tyrosine 3-monooxygenase/tryptophan 5-monooxygenase activation protein zeta)
- HP1BP3 (heterochromatin protein 1 binding protein 3)
- CLDN18 (claudin 18)
- MTMR9 (myotubularin related protein 9)
- CALCOCO1 (calcium binding and coiled-coil domain 1)
- DYRK1B (dual specificity tyrosine phosphorylation regulated kinase 1B)
- PRIM2 (DNA primase subunit 2)
- CAMK2D (calcium/calmodulin dependent protein kinase II delta)
- ZNF385A (zinc finger protein 385A)
- APP (amyloid beta precursor protein)
- GNA13 (G protein subunit alpha 13)
- NFIX (nuclear factor I X)
- HOOK3 (hook microtubule tethering protein 3)
- SLC39A14 (solute carrier family 39 member 14)
- HIF3A (hypoxia inducible factor 3 subunit alpha)
- ZNF704 (zinc finger protein 704)
- LCOR (ligand dependent nuclear receptor corepressor)
- ELOVL4 (ELOVL fatty acid elongase 4)
- RSBN1 (round spermatid basic protein 1)
- SLC8A1 (solute carrier family 8 member A1)
- SCARB1 (scavenger receptor class B member 1)
- TMOD2 (tropomodulin 2)
- MYLK (myosin light chain kinase)
- SEL1L3 (SEL1L family member 3)
- ELAVL3 (ELAV like RNA binding protein 3)
- CDH4 (cadherin 4)
- KIF1B (kinesin family member 1B)
- CDH24 (cadherin 24)
- RAB14 (RAB14, member RAS oncogene family)
- SNX30 (sorting nexin family member 30)
- SGMS1 (sphingomyelin synthase 1)
- RIC8B (RIC8 guanine nucleotide exchange factor B)
- DNAH10OS (dynein axonemal heavy chain 10 opposite strand)
- PILRA (paired immunoglobin like type 2 receptor alpha)
- EIF5A (eukaryotic translation initiation factor 5A)
- SLC6A16 (solute carrier family 6 member 16)
- NFATC3 (nuclear factor of activated T cells 3)
- PCP4L1 (Purkinje cell protein 4 like 1)
- TAPBP (TAP binding protein)
- ADGRB1 (adhesion G protein-coupled receptor B1)
- NOX5 (NADPH oxidase 5)
- HNRNPA0 (heterogeneous nuclear ribonucleoprotein A0)
- TMEM121B (transmembrane protein 121B)
- GPR12 (G protein-coupled receptor 12)
- ZC3H11A (zinc finger CCCH-type containing 11A)
- INPP5K (inositol polyphosphate-5-phosphatase K)
- TTC5 (tetratricopeptide repeat domain 5)
- CTA-299D3.8
- CALN1 (calneuron 1)
- SMUG1 (single-strand-selective monofunctional uracil-DNA glycosylase 1)
- CYB561 (cytochrome b561)
- TOM1L2 (target of myb1 like 2 membrane trafficking protein)
- CTSE (cathepsin E)
- NR1D1 (nuclear receptor subfamily 1 group D member 1)
- TOX3 (TOX high mobility group box family member 3)
- ASIC1 (acid sensing ion channel subunit 1)
- VIPAS39 (VPS33B interacting protein, apical-basolateral polarity regulator, spe-39 homolog)
- TLNRD1 (talin rod domain containing 1)
- SYNM (synemin)
- PITPNC1 (phosphatidylinositol transfer protein cytoplasmic 1)
- XYLT1 (xylosyltransferase 1)
- PITPNA (phosphatidylinositol transfer protein alpha)
- LPCAT3 (lysophosphatidylcholine acyltransferase 3)
- ABCG1 (ATP binding cassette subfamily G member 1)
- ELP4 (elongator acetyltransferase complex subunit 4)
- KIF3C (kinesin family member 3C)
- PHLDB1 (pleckstrin homology like domain family B member 1)
- HOXB6 (homeobox B6)
- DIPK2B (divergent protein kinase domain 2B)
- PARPBP (PARP1 binding protein)
- ST8SIA2 (ST8 alpha-N-acetyl-neuraminide alpha-2,8-sialyltransferase 2)
- PCDH10 (protocadherin 10)
- PARS2 (prolyl-tRNA synthetase 2, mitochondrial)
- CADM4 (cell adhesion molecule 4)
- TRIM5 (tripartite motif containing 5)
- TCF12 (transcription factor 12)
- CABP4 (calcium binding protein 4)
- CYP4V2 (cytochrome P450 family 4 subfamily V member 2)
- KCNN3 (potassium calcium-activated channel subfamily N member 3)
- TAF3 (TATA-box binding protein associated factor 3)
- SPATS2 (spermatogenesis associated serine rich 2)

Score weaker than -0.2, or not scored (203):
EVI5 DNAH17-AS1 PLEKHA1 BICD1 GPR156 PLEKHG3 MEX3A OSBP2 ZBTB20 MORN4 KCNAB3 KLHL3 PLA2G2F SRM HSD17B8 DAB2IP LVRN NT5C1A ST6GALNAC5 ACTN4 ABCA9 PHLPP2 NCOA2 CORO2B LRRC8E
HIC2 GPRIN3 EDA PPM1L FAM168A ST7L MIGA2 SLC22A23 KAT7 CBX5 GPAT4 CNTN2 CADM1 SPECC1L PADI2 CCDC9 ESS2 TMC5 C16orf89 BMF ZNF81 STX4 MAPRE2 FBXL20 THBS2
PTPRG TOR1AIP2 PKIA PLAC8 SAR1A IKZF3 THSD7A ABHD15 E2F6 CAPZA1 WWC2 DGKI HAUS3 ERBB2 S1PR1 OTOP3 UPF3B DELE1 PDE7A SAP30L DCLRE1C MRRF NDST1 NRSN1 SLC24A2
TJP1 KCND3 TBC1D20 FAM114A1 SNX22 BEND3 SSBP2 LRRC15 AMIGO2 MYPN GPX8 GALNT8 IGF2R TNS4 GTPBP1 MINAR1 LZIC CFAP44 DNAJB2 ZNF423 HSPH1 ADGRL1 MID2 UHMK1 FOSL2
NR6A1 NUP37 DHDDS SUPT6H CNKSR3 SYNGAP1 C2CD2L PAX7 MAPK14 MTSS2 ZNF646 FNDC5 RERE FRK GPR107 TMEM51 AGO1 RNF26 MLLT3 ASB16 ROCK2 RALGPS2 FAXC NAGS F9
SLA2 MYBL1 PAK5 USP3 MIEF1 NTPCR TNPO3 LSAMP BCL2L2 RORB TPD52 PHYHIP DGKB KCNC2 PAX5 LRCH3 MEF2B GALM CSNK1D MEOX1 PPIP5K2 ZNF280C FSTL4 RETREG3 SLC35H1
TTYH3 CSMD2 KDM2A MAT2A SETD5 TBL2 HOXA13 STXBP4 SLC24A4 YARS1 ANKFY1 PTCHD1 SLC44A2 WDR55 NLRP1 CYP20A1 DNAH17 ARHGAP19-SLIT1 DRP2 PLPP3 PAX8 C5AR2 CEMIP ATP8B1 CHST11
ARHGAP32 SHOC2 AAK1 GATAD2B CARMIL3 PPP1R3E ABCC1 SAMD12 CREBRF CNNM3 UBE2B PTPRA CDC42EP3 DLGAP3 TPR POC1A DTX3L CCN5 SORL1 PBX1 RIMS4 CASTOR2 SORCS1 FAM53B HOMEZ
SLC2A13 JOSD1 JCHAIN

microRNA family: miR-185-5p (seed GGAGAGA)
Members: hsa-miR-185-5p UGGAGAGAAAGGCAGUUCCUGA; hsa-miR-4306 UGGAGAGAAAGGCAGUA; hsa-miR-4644 UGGAGAGAGAAAAGAGACAGAAG
